TTR (Homo sapiens): relations recorded in curated interaction databases

TTR interacts with A2M (IntAct/BioGRID) [PMID 21900206]; ACTB (IntAct/BioGRID) [PMID 21900206]; ADGRG2 (HPRD) [PMID 15174051]; ADRA1B (HPRD) [PMID 15174051]; AGA (HPRD) [PMID 15174051]; AGER (IntAct/HPRD) [PMID 16716307]; AGPAT1 (BioGRID/HPRD) [PMID 15174051, 33961781]; AHSG (HPRD) [PMID 15174051]; ALB (IntAct/BioGRID/HPRD) [PMID 15174051]; AMPD3 (HPRD) [PMID 15174051]; AP1M1 (HPRD) [PMID 15174051]; AP4E1 (HPRD) [PMID 15174051]; APOA1 (IntAct/BioGRID/HPRD) [PMID 10627502, 15174051]; APOA2 (HPRD) [PMID 15174051]; APOA4 (HPRD) [PMID 15174051]; APOC1 (HPRD) [PMID 15174051]; APOC2 (HPRD) [PMID 15174051]; APOC3 (HPRD) [PMID 15174051]; APOE (HPRD) [PMID 15174051]; APP (IntAct/DIP) [PMID 8915609, 32814053]; ARFGAP3 (IntAct) [PMID 32814053]; ASB3 (IntAct) [PMID 32814053]; ATF4 (IntAct/BioGRID/HPRD) [PMID 16189514, 29892012, 31515488]; ATF5 (IntAct/BioGRID) [PMID 32296183]; ATG7 (BioGRID) [PMID 33961781].
TTR interacts with ATM (HPRD) [PMID 15174051]; ATP6V1B1 (IntAct) [PMID 32814053]; BAG6 (BioGRID) [PMID 21900206, 26565908]; BBC3 (HPRD) [PMID 15174051]; BRME1 (IntAct) [PMID 32814053]; C1QA (HPRD) [PMID 15174051]; C1QC (HPRD) [PMID 15174051]; CABLES1 (HPRD) [PMID 15174051]; CAMTA1 (HPRD) [PMID 15174051]; CANX (HPRD) [PMID 8549676]; CCAR2 (IntAct) [PMID 32814053]; CCDC6 (BioGRID) [PMID 35384245]; CCNA2 (BioGRID) [PMID 33961781]; CCR1 (BioGRID) [PMID 33961781]; CDC45 (HPRD) [PMID 15174051]; CDCP1 (HPRD) [PMID 15174051]; CDR2 (IntAct/BioGRID) [PMID 25416956]; CEP126 (IntAct/BioGRID) [PMID 21900206]; CEP44 (HPRD) [PMID 15174051]; CFAP100 (IntAct) [PMID 32814053]; CFB (HPRD) [PMID 15174051]; CFD (HPRD) [PMID 15174051]; CFH (HPRD) [PMID 15174051]; CFTR (IntAct) [PMID 35156780]; CHD3 (IntAct/BioGRID/HPRD) [PMID 16169070, 21900206].
TTR interacts with CHKB (HPRD) [PMID 15174051]; CIAO2B (IntAct) [PMID 32814053]; CIR1 (BioGRID) [PMID 33961781]; CLCA2 (HPRD) [PMID 15174051]; CLEC11A (IntAct) [PMID 32814053]; CLU (BioGRID/HPRD) [PMID 15174051, 19664600]; CNMD (HPRD) [PMID 15174051]; CNOT1 (HPRD) [PMID 15174051]; CNST (IntAct) [PMID 32814053]; COG8 (IntAct) [PMID 32814053]; COPS3 (IntAct) [PMID 32814053]; CP (HPRD) [PMID 15174051]; CPNE6 (IntAct/BioGRID) [PMID 21900206]; CRB1 (HPRD) [PMID 15174051]; CRELD2 (IntAct) [PMID 21900206]; CROT (HPRD) [PMID 15174051]; CST3 (HPRD) [PMID 15174051]; CTNND2 (IntAct/BioGRID) [PMID 21900206]; CTSB (BioGRID) [PMID 26208400]; CTSL (HPRD) [PMID 15174051]; DCD (HPRD) [PMID 15174051]; DDR1 (IntAct/BioGRID/HPRD) [PMID 16169070]; DDX31 (IntAct/BioGRID) [PMID 28514442, 33961781]; DERL1 (BioGRID/HPRD) [PMID 15174051, 26565908]; DERL2 (BioGRID) [PMID 26565908].
TTR interacts with DERL3 (BioGRID) [PMID 26565908]; DGKG (HPRD) [PMID 15174051]; DICER1 (HPRD) [PMID 15174051]; DMD (HPRD) [PMID 15174051]; DNTT (HPRD) [PMID 15174051]; EEF1A1 (IntAct/BioGRID/HPRD) [PMID 16169070]; ELP1 (IntAct/BioGRID/HPRD) [PMID 16169070, 21900206]; ERG28 (IntAct/BioGRID) [PMID 21900206]; ESRP1 (IntAct) [PMID 32814053]; F2 (HPRD) [PMID 15174051]; F7 (HPRD) [PMID 15174051]; FAM135B (IntAct) [PMID 32814053]; FAM83C (HPRD) [PMID 15174051]; FEZ1 (IntAct/BioGRID/HPRD) [PMID 16169070, 21900206]; FEZ2 (IntAct) [PMID 32814053]; FGA (HPRD) [PMID 15174051]; FKBP7 (BioGRID) [PMID 33961781]; FN1 (HPRD) [PMID 15174051]; FOXO1 (BioGRID) [PMID 36964488]; GABBR1 (HPRD) [PMID 15174051]; GARIN5B (HPRD) [PMID 15174051]; GCN1 (HPRD) [PMID 15174051]; GET3 (IntAct/BioGRID) [PMID 21900206]; GET4 (IntAct/BioGRID/HPRD) [PMID 16169070]; GFAP (HPRD) [PMID 15174051].
TTR interacts with GJC2 (HPRD) [PMID 15174051]; GNG8 (BioGRID) [PMID 33961781]; GOLGA2 (IntAct) [PMID 17431395]; GPR141 (IntAct) [PMID 32814053]; GRAP2 (HPRD) [PMID 15174051]; GSN (HPRD) [PMID 15174051]; H3C1 (IntAct) [PMID 32814053]; H3C10 (IntAct) [PMID 32814053]; H3C11 (IntAct) [PMID 32814053]; H3C12 (IntAct) [PMID 32814053]; H3C2 (IntAct) [PMID 32814053]; H3C3 (IntAct) [PMID 32814053]; H3C4 (IntAct) [PMID 32814053]; H3C6 (IntAct) [PMID 32814053]; H3C7 (IntAct) [PMID 32814053]; H3C8 (IntAct) [PMID 32814053]; HNRNPH3 (IntAct/BioGRID/HPRD) [PMID 16169070]; HP (HPRD) [PMID 15174051]; HPX (HPRD) [PMID 15174051]; HSP90AA1 (BioGRID) [PMID 28218749]; HSPG2 (BioGRID/HPRD) [PMID 9307034]; IGDCC4 (HPRD) [PMID 15174051]; IGHA1 (IntAct) [PMID 15174051]; IGHG1 (IntAct/HPRD) [PMID 15174051]; IGKC (HPRD) [PMID 15174051].
TTR interacts with INPP5A (BioGRID) [PMID 33961781]; INPP5K (IntAct/BioGRID) [PMID 21900206]; INS (BioGRID) [PMID 32457219]; ISCA2 (IntAct) [PMID 32814053]; ITGA2 (HPRD) [PMID 15174051]; ITGB5 (HPRD) [PMID 15174051]; ITIH1 (HPRD) [PMID 15174051]; ITLN2 (BioGRID) [PMID 33961781]; JARID2 (HPRD) [PMID 15174051]; KCNMA1 (HPRD) [PMID 15174051]; KCTD15 (IntAct) [PMID 32814053]; KDSR (IntAct) [PMID 32814053]; KIF1A (IntAct) [PMID 32814053]; KLHL20 (IntAct) [PMID 32814053]; KLK3 (HPRD) [PMID 15174051]; KRT1 (HPRD) [PMID 15174051]; KRT10 (HPRD) [PMID 15174051]; KRT13 (HPRD) [PMID 15174051]; KRT14 (HPRD) [PMID 15174051]; KRT16 (HPRD) [PMID 15174051]; KRT5 (HPRD) [PMID 15174051]; KRT6A (HPRD) [PMID 15174051]; KRT6B (HPRD) [PMID 15174051]; KRT72 (HPRD) [PMID 15174051]; KRT9 (HPRD) [PMID 15174051].
TTR interacts with LANCL2 (BioGRID) [PMID 33961781]; LAT (HPRD) [PMID 15174051]; LDB3 (HPRD) [PMID 15174051]; LRP2 (HPRD) [PMID 10982792]; MACF1 (HPRD) [PMID 15174051]; MARK3 (IntAct/BioGRID/HPRD) [PMID 16169070]; MATN2 (BioGRID) [PMID 33961781]; METTL27 (IntAct) [PMID 32814053]; MIA2 (HPRD) [PMID 15174051]; MNDA (IntAct) [PMID 32814053]; MOCOS (HPRD) [PMID 15174051]; MT3 (IntAct/BioGRID) [PMID 20646067]; MTMR6 (BioGRID) [PMID 33961781]; MTMR9 (BioGRID) [PMID 33961781]; MYL4 (HPRD) [PMID 15174051]; NCOA3 (HPRD) [PMID 15174051]; NDUFA5 (IntAct/BioGRID) [PMID 32296183]; NECAB2 (IntAct/BioGRID) [PMID 25416956]; NGFR (IntAct/BioGRID) [PMID 21900206]; NLRC4 (HPRD) [PMID 15174051]; NLRP1 (HPRD) [PMID 15174051]; NPC2 (IntAct/BioGRID) [PMID 28514442, 33961781]; NPHS1 (HPRD) [PMID 15174051]; NUP43 (IntAct) [PMID 32814053]; OBSL1 (HPRD) [PMID 15174051].
TTR interacts with OR2T6 (HPRD) [PMID 15174051]; OR3A2 (HPRD) [PMID 15174051]; OR52R1 (BioGRID) [PMID 33961781]; OR8D2 (HPRD) [PMID 15174051]; OTUB1 (IntAct/BioGRID) [PMID 21900206, 32814053]; OTUD7B (IntAct) [PMID 32814053]; P2RX6 (BioGRID) [PMID 33961781]; PALB2 (HPRD) [PMID 15174051]; PALM (IntAct) [PMID 32814053]; PALS1 (IntAct) [PMID 32814053]; PCDH1 (HPRD) [PMID 15174051]; PCED1B (HPRD) [PMID 15174051]; PCM1 (BioGRID) [PMID 35384245]; PDE4B (HPRD) [PMID 15174051]; PDK1 (BioGRID) [PMID 33961781]; PDZRN4 (HPRD) [PMID 15174051]; PEG3 (HPRD) [PMID 15174051]; PF4V1 (HPRD) [PMID 15174051]; PHF11 (BioGRID) [PMID 33961781]; PHYHIP (IntAct/BioGRID/HPRD) [PMID 16169070]; PIK3R1 (IntAct/BioGRID) [PMID 18624398, 32814053]; PIK3R5 (IntAct) [PMID 18230642, 18624398]; PLA2G4F (HPRD) [PMID 15174051]; PLAG1 (HPRD) [PMID 15174051]; POLR3G (HPRD) [PMID 15174051].
TTR interacts with POU6F2 (HPRD) [PMID 15174051]; PPBP (HPRD) [PMID 15174051]; PRG4 (HPRD) [PMID 15174051]; PRKCI (IntAct/BioGRID) [PMID 21900206]; PRNP (IntAct/BioGRID) [PMID 29791485]; PRPS2 (IntAct) [PMID 32814053]; PRSS3 (HPRD) [PMID 15174051]; PRUNE2 (IntAct) [PMID 32814053]; PSMD14 (BioGRID) [PMID 30745168]; PTPN5 (HPRD) [PMID 15174051]; QARS1 (IntAct/BioGRID) [PMID 21900206]; QDPR (HPRD) [PMID 15174051]; QTRT2 (HPRD) [PMID 15174051]; RABEPK (HPRD) [PMID 15174051]; RAI1 (IntAct/BioGRID) [PMID 21900206]; RANBP2 (HPRD) [PMID 15174051]; RANBP3 (HPRD) [PMID 15174051]; RBP4 (BIND/IntAct/BioGRID/HPRD) [PMID 574085, 8549676, 10052934, 11853533, 21777382, 29997244]; RESF1 (HPRD) [PMID 15174051]; RET (IntAct/BioGRID) [PMID 35384245]; RHBDD1 (BioGRID) [PMID 33961781]; RLF (HPRD) [PMID 15174051]; RNF115 (BioGRID) [PMID 22844532]; RNF183 (IntAct) [PMID 32814053]; RYR1 (HPRD) [PMID 15174051].
TTR interacts with RYR2 (HPRD) [PMID 15174051]; SACS (HPRD) [PMID 15174051]; SAFB2 (HPRD) [PMID 15174051]; SCAF1 (HPRD) [PMID 15174051]; SCGB1D1 (BioGRID) [PMID 33961781]; SCN5A (HPRD) [PMID 15174051]; SDF4 (IntAct/BioGRID) [PMID 21900206]; SEC61B (HPRD) [PMID 15174051]; SELENOF (BioGRID) [PMID 33961781]; SEMA6C (HPRD) [PMID 15174051]; SERPIND1 (HPRD) [PMID 15174051]; SERPING1 (HPRD) [PMID 15174051]; SERTAD3 (HPRD) [PMID 15174051]; SETDB1 (IntAct/BioGRID/HPRD) [PMID 16169070, 21900206]; SETX (HPRD) [PMID 15174051]; SFXN4 (BioGRID) [PMID 33961781]; SGO2 (HPRD) [PMID 15174051]; SH3BP5 (HPRD) [PMID 15174051]; SLA2 (HPRD) [PMID 15174051]; SLC1A5 (HPRD) [PMID 15174051]; SLC25A13 (HPRD) [PMID 15174051]; SLC43A3 (BioGRID) [PMID 33961781]; SLC9A8 (HPRD) [PMID 15174051]; SNX27 (IntAct/BioGRID) [PMID 28514442, 33961781]; SORBS3 (HPRD) [PMID 15174051].
TTR interacts with SOX2 (BioGRID) [PMID 34732716]; SP110 (IntAct/BioGRID) [PMID 21900206]; SPAST (HPRD) [PMID 15174051]; SPATA31A7 (HPRD) [PMID 15174051]; SPRY4 (IntAct) [PMID 32814053]; ST13 (IntAct/BioGRID/HPRD) [PMID 15174051, 21900206]; ST3GAL3 (IntAct/HPRD) [PMID 16169070]; SUMF2 (IntAct) [PMID 32814053]; SUMO3 (IntAct/BioGRID) [PMID 21900206]; SYVN1 (BioGRID) [PMID 29743537]; TAF1C (IntAct/BioGRID) [PMID 21900206]; TAF5L (IntAct/BioGRID) [PMID 21900206]; TBC1D22A (IntAct) [PMID 32814053]; TDG (IntAct) [PMID 32814053]; TF (IntAct/HPRD) [PMID 15174051]; TGM2 (IntAct) [PMID 32814053]; THRAP3 (HPRD) [PMID 15174051]; TIAM1 (HPRD) [PMID 15174051]; TLN2 (HPRD) [PMID 15174051]; TMEM115 (HPRD) [PMID 15174051]; TMEM129 (IntAct) [PMID 32814053]; TNFAIP3 (IntAct/BioGRID) [PMID 30561431]; TNS3 (HPRD) [PMID 15174051]; TRAPPC11 (HPRD) [PMID 15174051]; TREH (HPRD) [PMID 15174051].
TTR interacts with TSC22D1 (HPRD) [PMID 15174051]; TSSK2 (IntAct/BioGRID) [PMID 32707033]; TTN (HPRD) [PMID 15174051]; TTPAL (HPRD) [PMID 15174051]; TUBA1A (IntAct/BioGRID) [PMID 21900206]; TXNDC2 (HPRD) [PMID 15174051]; UBE2E3 (IntAct) [PMID 32814053]; UBE2U (BioGRID) [PMID 33961781]; UBL3 (IntAct) [PMID 32814053]; UBR1 (IntAct) [PMID 32814053]; UPF1 (HPRD) [PMID 15174051]; VCP (BioGRID) [PMID 26565908]; VDAC2 (IntAct) [PMID 32814053]; VIM (IntAct/BioGRID/HPRD) [PMID 16169070, 21900206]; VSX2 (IntAct) [PMID 32814053]; VWA1 (BioGRID) [PMID 33961781]; WDR83 (IntAct) [PMID 32814053]; ZBED1 (IntAct/BioGRID) [PMID 21900206]; ZBTB33 (HPRD) [PMID 15174051]; ZNF232 (HPRD) [PMID 15174051]; ZNF292 (HPRD) [PMID 15174051]; ZXDC (IntAct) [PMID 32814053].
TTR is in a complex with RBP4 (CORUM) [PMID 8639713].